Compound: Resorcylic acid
Species: Homo sapiens
Database: Probes & Drugs

Targets (7):
- CA1 (carbonic anhydrase 1): biochemical pActivity 6.26
- CA12 (carbonic anhydrase 12): biochemical pActivity 5.43
- CA14 (carbonic anhydrase 14): biochemical pActivity 6.19
- CA2 (carbonic anhydrase 2): biochemical pActivity 6.29
- CA7 (carbonic anhydrase 7): biochemical pActivity 5.14
- CA9 (carbonic anhydrase 9): biochemical pActivity 5.36
- HCAR1 (hydroxycarboxylic acid receptor 1): agonist
